PHF13 (PHD finger protein 13)
Homo sapiens, ChIP-Atlas target genes

Method: ChIP-seq peaks within 1 kb of the transcription start site, averaged over public experiments; at most 1,000 genes are listed

Genes ranked by mean peak score (11):
USP17L5, USP17L30, USP17L29, USP17L28, USP17L27, USP17L26, USP17L25, USP17L24, USP17L18, USP17L11, AKT2
